# pyrimidine deoxyribonucleotide catabolic process

Organism: Bos taurus
Source: Gene Ontology annotations
Aspect: biological process
Evidence codes: IBA biological aspect of ancestor; IEA electronic annotation

The chemical reactions and pathways resulting in the breakdown of a pyrimidine deoxyribonucleotide, a compound consisting of nucleoside (a pyrimidine base linked to a deoxyribose sugar) esterified with a phosphate group at either the 3' or 5'-hydroxyl group of the sugar.

Genes annotated directly (2):
- NT5C (5', 3'-nucleotidase, cytosolic): involved in, IBA
- NT5M (5',3'-nucleotidase, mitochondrial): involved in, IEA

Further genes annotated to more specific terms (7):
- UPP2 (uridine phosphorylase 2)
- CDA (cytidine deaminase)
- DCTPP1 (dCTP pyrophosphatase 1)
- DPYD (dihydropyrimidine dehydrogenase)
- DUT (deoxyuridine triphosphatase)
- A0ABI0P0L4
- UPB1 (beta-ureidopropionase 1)

Identifier: GO:0009223
Synonyms: pyrimidine deoxyribonucleotide breakdown; pyrimidine deoxyribonucleotide catabolism; pyrimidine deoxyribonucleotide degradation
Parent terms: is a pyrimidine nucleotide catabolic process; is a pyrimidine deoxyribonucleotide metabolic process; is a deoxyribose phosphate catabolic process
Child terms with annotated genes: dCMP catabolic process (4); dCTP catabolic process (1); dTMP catabolic process (1); dUMP catabolic process (3); dUTP catabolic process (2)
